microRNA set: primary amine oxidase activity (GO:0008131)
Species: Mus musculus
Database: miEAA, GO Annotations indirect mature

microRNAs (25):
- mmu-miR-135a-5p
- mmu-miR-135b-5p
- mmu-miR-145a-5p
- mmu-miR-199a-5p
- mmu-miR-2861
- mmu-miR-3059-5p
- mmu-miR-3086-3p
- mmu-miR-3087-3p
- mmu-miR-3091-3p
- mmu-miR-3097-3p
- mmu-miR-328-3p
- mmu-miR-329-3p
- mmu-miR-331-3p
- mmu-miR-340-5p
- mmu-miR-3470b
- mmu-miR-3473b
- mmu-miR-362-3p
- mmu-miR-378a-3p
- mmu-miR-466g
- mmu-miR-486a-5p
- mmu-miR-486b-5p
- mmu-miR-532-3p
- mmu-miR-574-5p
- mmu-miR-692
- mmu-miR-717
